Organism: Homo sapiens
Source: RegNetwork

Targets (1):
- TAF1B (TATA-box binding protein associated factor, RNA polymerase I subunit B)

Regulator: UBTF (upstream binding transcription factor)
